toll-like receptor signaling pathway
Mus musculus, Gene Ontology annotations

The series of molecular signals initiated by a ligand binding to a toll-like receptor of a target cell. Toll-like receptors directly bind pattern motifs from a variety of microbial sources to initiate an innate immune response.

Identifier: GO:0002224
Synonyms: TLR signaling pathway; toll-like receptor signalling pathway
Parent terms: is a pattern recognition receptor signaling pathway
Child terms with annotated genes: MyD88-dependent toll-like receptor signaling pathway (10); MyD88-independent toll-like receptor signaling pathway (11); TIRAP-dependent toll-like receptor signaling pathway (1); toll-like receptor TLR1:TLR2 signaling pathway (4); toll-like receptor TLR6:TLR2 signaling pathway (4)
Aspect: biological process
Evidence codes: IBA biological aspect of ancestor; IDA direct assay; IEA electronic annotation; IMP mutant phenotype; ISO sequence orthology

Genes annotated directly (22):
- Tlr9 (toll-like receptor 9): involved in, IBA; ISO; IEA
- Tlr3 (toll-like receptor 3): acts upstream of or within, ISO | involved in, IBA; ISO; IEA
- Mapkapk2 (MAP kinase-activated protein kinase 2): involved in, IMP PMID:17906627; IBA; IEA
- Ddx39a (DEAD box helicase 39a): acts upstream of or within, ISO
- Mapkapk3 (mitogen-activated protein kinase-activated protein kinase 3): involved in, IMP PMID:17906627; IBA; IEA
- Lrrc19 (leucine rich repeat containing 19): acts upstream of or within, IDA PMID:19679103 | involved in, IBA
- Ap3b1 (adaptor-related protein complex 3, beta 1 subunit): acts upstream of or within, IMP PMID:20847273 | involved in, IMP (occurs in dendritic cell) PMID:22560444
- Nfkbiz (nuclear factor of kappa light polypeptide gene enhancer in B cells inhibitor, zeta): involved in, IDA PMID:23728777; IMP PMID:23728777; IMP PMID:25124037
- Trim3 (tripartite motif-containing 3): acts upstream of or within, ISO
- Tlr1 (toll-like receptor 1): involved in, IEA; IBA; ISO
- Fosl1 (fos-like antigen 1): acts upstream of or within, IMP PMID:30990796
- Rps6ka3 (ribosomal protein S6 kinase A3): involved in, IMP PMID:17906627
- Traf3 (TNF receptor-associated factor 3): involved in, IMP PMID:16306937; IEA; ISO
- Tlr6 (toll-like receptor 6): involved in, IEA; IBA; ISO
- Tlr5 (toll-like receptor 5): involved in, IEA; IBA
- Cd86 (CD86 antigen): acts upstream of or within, IDA PMID:19734906
- Plcg2 (phospholipase C, gamma 2): involved in, IMP (occurs in dendritic cell) PMID:19136564
- Gm12610 (predicted gene 12610): acts upstream of or within, IMP PMID:37953645
- Cmtm7 (CKLF-like MARVEL transmembrane domain containing 7): acts upstream of or within, IMP PMID:32022930
- Ranbp2 (RAN binding protein 2): acts upstream of or within, ISO
- Unc93b1 (unc-93 homolog B1, TLR signaling regulator): acts upstream of or within, IMP (occurs in T cell) PMID:16415873 | involved in, IEA
- Tlr2 (toll-like receptor 2): involved in, IEA; IBA; ISO

Genes annotated directly: involved in, IEA; ISO (4):
- Ticam1 (TIR domain containing adaptor molecule 1)
- Bcl10 (B cell leukemia/lymphoma 10)
- Ly96 (lymphocyte antigen 96)
- Tlr4 (toll-like receptor 4)

Genes annotated directly: involved in, IBA (6):
- Tifab (TRAF-interacting protein with forkhead-associated domain, family member B)
- Tlr11 (toll-like receptor 11)
- Tlr12 (toll-like receptor 12)
- Tlr13 (toll-like receptor 13)
- Tlr7 (toll-like receptor 7)
- Tlr8 (toll-like receptor 8)

Further genes annotated to more specific terms (15):
- Cd274 (CD274 antigen)
- Cd300lf (CD300 molecule like family member F)
- Hspd1 (heat shock protein 1 (chaperonin))
- Irf3 (interferon regulatory factor 3)
- Lrrfip2 (leucine rich repeat (in FLII) interacting protein 2)
- Myd88 (myeloid differentiation primary response gene 88)
- Prkce (protein kinase C, epsilon)
- Rab11fip2 (RAB11 family interacting protein 2 (class I))
- Reg3g (regenerating islet-derived 3 gamma)
- Rela (Rela proto-oncogene, NFKB subunit)
- Scimp (SLP adaptor and CSK interacting membrane protein)
- Ticam2 (TIR domain containing adaptor molecule 2)
- Tirap (toll-interleukin 1 receptor (TIR) domain-containing adaptor protein)
- Tnip1 (TNFAIP3 interacting protein 1)
- Tnip3 (TNFAIP3 interacting protein 3)
